muscle system process
Mus musculus, miEAA, miRPathDB GO Biological process mature

microRNAs (3):
- mmu-miR-503-5p
- mmu-miR-2861
- mmu-miR-142a-5p
